Organism: Candida albicans SC5314
Source: Gene Ontology annotations
Aspect: biological process
Evidence codes: IBA biological aspect of ancestor; IEA electronic annotation; IMP mutant phenotype

Genes annotated directly (2):
- VPS51 (Vps51p): acts upstream of or within, IMP PMID:24363364
- VPS15 (ubiquitin-binding serine/threonine protein kinase): acts upstream of or within, IMP PMID:24363364

Genes annotated directly: acts upstream of or within, IEA (5):
- APL2 (Apl2p)
- APL4 (Apl4p)
- APM1 (Apm1p)
- CAALFM_CR05310WA (uncharacterized protein)
- ENT3 (Ent3p)

Genes annotated directly: involved in, IBA (20):
- BOI2 (Boi2p)
- CAALFM_C100320WA (retromer subunit)
- CAALFM_C104340CA (uncharacterized protein)
- CAALFM_C110840CA (uncharacterized protein)
- CAALFM_C201340WA (uncharacterized protein)
- CAALFM_C203340WA (uncharacterized protein)
- CAALFM_C406650WA (sorting nexin 1)
- CAALFM_C700790WA (uncharacterized protein)
- CAALFM_CR01080WA (uncharacterized protein)
- CAALFM_CR06520CA (Rab family GTPase)
- MON2 (Mon2p)
- PEP8 (retromer subunit)
- RIC1 (Ric1p)
- VPS17 (retromer subunit)
- VPS35 (retromer subunit)
- VPS52 (Vps52p)
- VPS53 (Vps53p)
- VPS54
- VTI1 (v-SNARE protein)
- YPT53 (Rab family GTPase)

Further genes annotated to more specific terms (2):
CAALFM_C108340CA CAALFM_C405790WA

GO term: retrograde transport, endosome to Golgi
The directed movement of membrane-bounded vesicles from endosomes back to the trans-Golgi network where they are recycled for further rounds of transport.
Identifier: GO:0042147
Synonyms: retrograde (endosome to Golgi) transport
Parent terms: is a endosomal transport; is a cytosolic transport
Child terms with annotated genes: early endosome to Golgi transport (1); late endosome to Golgi transport (1)
